Organism: Canis lupus familiaris
Source: Gene Ontology annotations
Aspect: biological process
Evidence codes: IBA biological aspect of ancestor; IEA electronic annotation; ISS sequence or structural similarity

Genes annotated directly (2):
- MLLT11 (MLLT11 transcription factor 7 cofactor): involved in, IBA; IEA
- MYOC (myocilin): involved in, ISS; IEA

GO term: positive regulation of mitochondrial depolarization
Any process that activates, maintains or increases the frequency, rate or extent of the change in the membrane potential of the mitochondria from negative to positive.
Identifier: GO:0051901
Synonyms: up regulation of mitochondrial depolarization; up-regulation of mitochondrial depolarization; upregulation of mitochondrial depolarization
Parent terms: is a regulation of mitochondrial depolarization; is a positive regulation of membrane depolarization
Regulates: positively regulates mitochondrial depolarization
